Organism: Homo sapiens
Source: GenCC gene-disease validity submissions

Genes (1):
- CBS (cystathionine beta-synthase): definitive (autosomal recessive, ClinGen) PMID:1301198 PMID:7762555; strong (autosomal recessive, Genomics England PanelApp); strong (autosomal recessive, Labcorp Genetics (formerly Invitae)) PMID:236200 PMID:10338090; definitive (autosomal recessive, Myriad Women's Health); 3 more

Disease: classic homocystinuria
Identifier: MONDO:0009352
